Disease: myelofibrosis
Species: Xenopus tropicalis
Database: Alliance of Genome Resources disease annotations
Description: A myeloid neoplasm that is located in the bone marrow which results in bone marrow being replaced by fibrous (scar) tissue.
Identifier: DOID:4971
Synonyms: Agnogenic Myeloid Metaplasia; agnogenic myeloid metaplasias; aleukemic myelosis; bone marrow fibroses; Bone Marrow Fibrosis; Chronic Idiopathic Myelofibrosis
Parent terms: is a myeloid neoplasm
Evidence codes: IEA electronic annotation

Associated genes (42):
- asxl1 (ASXL transcriptional regulator 1): implicated via orthology, IEA based on ASXL1 (Hsa)
- azgp1 (provisional) (alpha-2-glycoprotein 1, zinc-binding (provisional)): implicated via orthology, IEA based on HFE (Hsa)
- calr (calreticulin): implicated via orthology, IEA based on CALR (Hsa), Calr (Mmu)
- cdc42 (cell division cycle 42): implicated via orthology, IEA based on Cdc42 (Dme)
- ercc1 (excision repair cross-complementation group 1): marker via orthology, IEA based on ERCC1 (Hsa)
- ercc2 (excision repair cross-complementation group 2): implicated via orthology, IEA based on ERCC2 (Hsa)
- ezh2 (enhancer of zeste 2 polycomb repressive complex 2 subunit): implicated via orthology, IEA based on EZH2 (Hsa)
- flt3 (fms related tyrosine kinase 3): marker via orthology, IEA based on FLT3 (Hsa)
- gata1 (GATA binding protein 1): marker via orthology, IEA based on GATA1 (Hsa) | implicated via orthology, IEA based on Gata1 (Mmu)
- jak2 (Janus kinase 2 (a protein tyrosine kinase)): implicated via orthology, IEA based on JAK2 (Hsa), Jak2 (Mmu)
- kmt2a (lysine methyltransferase 2A): implicated via orthology, IEA based on KMT2A (Hsa)
- LOC100490728 (major histocompatibility complex class I-related gene protein-like): implicated via orthology, IEA based on HFE (Hsa)
- mhc1-uaa (major histocompatibility complex, class I, UA alpha chain): implicated via orthology, IEA based on HFE (Hsa)
- mhc1-uba1.2 (major histocompatibility complex, class 1, UB alpha chain, subfamily 1, member 2): implicated via orthology, IEA based on HFE (Hsa)
- mhc1-uba12 (major histocompatibility complex, class 1, UB alpha chain, subfamily 12): implicated via orthology, IEA based on HFE (Hsa)
- mhc1-uba13 (major histocompatibility complex, class 1, UB alpha chain, subfamily 13, member 1): implicated via orthology, IEA based on HFE (Hsa)
- mhc1-uba13.2 (major histocompatibility complex, class 1, UB alpha chain, subfamily 13, member 2): implicated via orthology, IEA based on HFE (Hsa)
- mhc1-uba13.3 (major histocompatibility complex, class 1, UB alpha chain, subfamily 13, member 3): implicated via orthology, IEA based on HFE (Hsa)
- mhc1-uba13.4 (major histocompatibility complex, class 1, UB alpha chain, subfamily 13, member 4): implicated via orthology, IEA based on HFE (Hsa)
- mhc1-uba14 (major histocompatibility complex, class 1, UB alpha chain, subfamily 14): implicated via orthology, IEA based on HFE (Hsa)
- mhc1-uba15 (major histocompatibility complex, class 1, UB alpha chain, subfamily 15): implicated via orthology, IEA based on HFE (Hsa)
- mhc1-uba16 (major histocompatibility complex, class 1, UB alpha chain, subfamily 16, member 1): implicated via orthology, IEA based on HFE (Hsa)
- mhc1-uba16.2 (major histocompatibility complex, class 1, UB alpha chain, subfamily 16 member 2): implicated via orthology, IEA based on HFE (Hsa)
- mhc1-uba16.3 (major histocompatibility complex, class 1, UB alpha chain, subfamily 16, member 3): implicated via orthology, IEA based on HFE (Hsa)
- mhc1-uba2.2 (major histocompatibility complex, class 1, UB alpha chain, subfamily 2, member 2): implicated via orthology, IEA based on HFE (Hsa)
- mhc1-uba4 (major histocompatibility complex, class 1, UB alpha chain, subfamily 4): implicated via orthology, IEA based on HFE (Hsa)
- mhc1-uba5 (major histocompatibility complex, class 1, UB alpha chain, subfamily 5): implicated via orthology, IEA based on HFE (Hsa)
- mhc1-uba6 (major histocompatibility complex, class 1, UB alpha chain, subfamily 6, member 1): implicated via orthology, IEA based on HFE (Hsa)
- mhc1-uba7.2 (major histocompatibility complex, class 1, UB alpha chain, subfamily 7, member 2): implicated via orthology, IEA based on HFE (Hsa)
- mhc1-uba7.3 (major histocompatibility complex, class 1, UB alpha chain, subfamily 7, member 3): implicated via orthology, IEA based on HFE (Hsa)
- mhc1-uba7.4 (major histocompatibility complex, class 1, UB alpha chain, subfamily 7, member 4): implicated via orthology, IEA based on HFE (Hsa)
- mhc1-uba7.5 (major histocompatibility complex, class 1, UB alpha chain, subfamily 7, member 5): implicated via orthology, IEA based on HFE (Hsa)
- mhc1-uba7.6 (major histocompatibility complex, class 1, UB alpha chain, subfamily 7, member 6): implicated via orthology, IEA based on HFE (Hsa)
- mhc1-uca (major histocompatibility complex, class 1, UC alpha chain): implicated via orthology, IEA based on HFE (Hsa)
- mhc1-uda (major histocompatibility complex, class 1, UD alpha chain): implicated via orthology, IEA based on HFE (Hsa)
- mpl (MPL proto-oncogene, thrombopoietin receptor): implicated via orthology, IEA based on MPL (Hsa), Mpl (Rno)
- mr1l (major histocompatibility complex, class I-related like): implicated via orthology, IEA based on HFE (Hsa)
- myb (MYB proto-oncogene, transcription factor): implicated via orthology, IEA based on Myb (Mmu)
- ncor2 (nuclear receptor corepressor 2): implicated via orthology, IEA based on Ncor2 (Mmu)
- sh2b3 (SH2B adaptor protein 3): implicated via orthology, IEA based on SH2B3 (Hsa)
- tgfb1 (transforming growth factor beta 1): marker via orthology, IEA based on TGFB1 (Hsa)
- tp53 (tumor protein p53): marker via orthology, IEA based on TP53 (Hsa)
